Organism: Homo sapiens
Source: DisGeNET, all sources
Class: Congenital Abnormality

Score 0.3 or more (12):
RYR1, TPM2, NEB, TTN, SELENON, TPM3, CACNA1S, HACD1, MYL1, SCN4A, TNNC2, KY

Score 0.1 to 0.3 (12):
ITGA7 CHKB FKTN LMNA LARGE1 POMT1 B4GAT1 POMGNT1 FKRP MYH7 ACTA1 ACTB

Score below 0.1, mostly text-mined (39):
- DES (desmin)
- CFL2 (cofilin 2)
- MYH2 (myosin heavy chain 2)
- DMD (dystrophin)
- DNM2 (dynamin 2)
- MTM1 (myotubularin 1)
- SMN1 (survival of motor neuron 1, telomeric)
- SMN2 (survival of motor neuron 2, centromeric)
- LMOD3 (leiomodin 3)
- STAC3 (SH3 and cysteine rich domain 3)
- CAV3 (caveolin 3)
- CNTN1 (contactin 1)
- COL12A1 (collagen type XII alpha 1 chain)
- DYNC1H1 (dynein cytoplasmic 1 heavy chain 1)
- DTNA (dystrobrevin alpha)
- EMD (emerin)
- FHL1 (four and a half LIM domains 1)
- FLNC (filamin C)
- GBE1 (1,4-alpha-glucan branching enzyme 1)
- IGHMBP2 (immunoglobulin mu DNA binding protein 2)
- MYOG (myogenin)
- NEFL (neurofilament light chain)
- RPL3 (ribosomal protein L3)
- DYSF (dysferlin)
- TRIP4 (thyroid hormone receptor interactor 4)
- ZMPSTE24 (zinc metallopeptidase STE24)
- SPEG (striated muscle enriched protein kinase)
- TRDN (triadin)
- EIF3K (eukaryotic translation initiation factor 3 subunit K)
- CHD7 (chromodomain helicase DNA binding protein 7)
- SLC7A10 (solute carrier family 7 member 10)
- MYH7B (myosin heavy chain 7B)
- SPTBN4 (spectrin beta, non-erythrocytic 4)
- MEGF10 (multiple EGF like domains 10)
- LHX4 (LIM homeobox 4)
- CCDC78 (coiled-coil domain containing 78)
- KLHL40 (kelch like family member 40)
- MYMK (myomaker, myoblast fusion factor)
- KLHL31 (kelch like family member 31)

Disease: Congenital myopathy (disorder)
UMLS: C0270960
